# retinal stem cell

Organism: Homo sapiens
Source: Harmonizome dataset TISSUES Text-mining Tissue Protein Expression Evidence Scores
Set type: tissue
Association: protein-tissue associations from automated text-mining of biomedical literature
Measurement: association by text-mining

Retinal progenitor cell. (BRENDA Tissue and Enzyme Source Ontology, BTO_0003982)

Genes (182):
VSX2, ATOH7, PAX6, RHO, RCVRN, POU4F2, CRX, NES, LHX2, SIX3, SIX6, NR2E1, CRB2, OTX2, NRL, FOXN4, ONECUT2, CRB1, RLBP1, OPN1SW, VSX1, NOTCH1, GFAP, ASCL1, DHX30,
FGF2, AIPL1, ISL1, ROM1, DKK3, NR2E3, ST7L, DACH1, DKK1, PALMD, RB1, POU4F1, CCND1, CAPZA2, ARL6IP1, NEUROD4, RAX2, GNL3, NCAN, ARHGEF18, PROX1, MNX1, FOXI2, CDKN1B, RAX,
NEUROD1, HES5, EFNA3, OPN4, FUT4, CNTF, WNT2B, SOX2, SHH, SALL3, ABI1, NDP, NRARP, NUB1, NOTCH3, KLF4, AXIN2, GPM6A, NOG, TGIF2, TLL1, NOTCH4, GLI2, MRAP, THY1,
RBP3, FGF1, BSX, PTPRK, PRPH2, PARD3, MCM6, NANOG, SFRP2, MITF, PTPRE, BEST2, OLIG2, TCF7, EFHD1, SLBP, MEIS2, MELK, DICER1, TFEC, RORB, EFNB1, MARCKSL1, EYA2, FOXRED1,
PDE6B, SUFU, DLL3, CCND2, PROM1, ONECUT1, STK3, RELN, UTF1, PLAGL1, RPE65, PTPRG, ZIC3, ABCG2, PALS1, LHX9, H3-7, MIRLET7B, EPHB3, STK26, H3-3B, H3-3A, HES3, HES1, CDH2,
BDNF, EPHA4, DES, PRIM1, CCNB1, VEGFA, GNB3, LHX4, POU3F2, CDKN1C, BHLHE22, PCNA, EPHA5, ENO2, LHX6, PTPRB, SIRT1, EFNA2, RBPJ, ESCO2, CCNE2, ZIC2, FGFR1, SOX11, CALB1,
BMI1, ZIC1, STOM, IHH, GDF6, DCX, CCND3, TUB, PODXL, GUCY2D, APBB1, EYA1, CDH4, GRK1, SOX4, MEIS1, OTX1, IL31RA, NEUROG2, GLUL, SYP, HMGA2, HEY2, EXTL3, E2F3,
WNT3A, ROCK2, MMP2, PTF1A, NOVA2, CD44, MAP2
